GO0005923 tight junction
Mus musculus, miEAA, miRWalk GO mature

microRNAs (30):
mmu-let-7b-5p, mmu-miR-122-5p, mmu-miR-124-3p, mmu-miR-136-5p, mmu-miR-149-5p, mmu-miR-155-5p, mmu-miR-15a-5p, mmu-miR-16-5p, mmu-miR-17-5p, mmu-miR-181a-5p, mmu-miR-190a-5p, mmu-miR-195a-5p, mmu-miR-19b-3p, mmu-miR-206-3p, mmu-miR-223-3p, mmu-miR-24-3p, mmu-miR-26a-5p, mmu-miR-297a-5p, mmu-miR-301b-3p, mmu-miR-30e-5p, mmu-miR-324-3p, mmu-miR-340-5p, mmu-miR-34b-5p, mmu-miR-362-5p, mmu-miR-425-5p,
mmu-miR-449a-5p, mmu-miR-541-5p, mmu-miR-758-3p, mmu-miR-7b-5p, mmu-miR-9-5p
